microRNA set: Cry2
Species: Mus musculus
Database: miEAA, NPInter mature

microRNAs (13):
mmu-miR-1954, mmu-miR-27a-3p, mmu-miR-290a-3p, mmu-miR-3470b, mmu-miR-3099-3p, mmu-miR-483-3p, mmu-miR-1961, mmu-miR-370-3p, mmu-miR-98-5p, mmu-miR-1981-5p, mmu-miR-1193-3p, mmu-miR-1839-3p, mmu-miR-1958
